Muscle Smooth Vascular
Mus musculus, miEAA, miRWalk Organs mature

microRNAs (6):
- mmu-miR-100-3p
- mmu-miR-100-5p
- mmu-miR-125b-5p
- mmu-miR-130a-3p
- mmu-miR-143-3p
- mmu-miR-145a-5p
